Organism: Homo sapiens
Source: Enrichr library Rummagene signatures
Set type: gene sets mined from supplementary tables of open-access papers
Resource: https://rummagene.com/

Labelled up (70):
SORBS2 CPNE2 FKBP1C ATP6V0E2 SLC9A1 CERS2 ENPP6 TULP4 HELZ PLCE1 PHEX BLTP3B ATXN1 MORF4L2 EIF4EBP2 MCOLN1 PLP2 DYM MPZL3 CCNI AKT1 PHLDA1 NUP42 KCTD20 WSB2
KLRK1 HECA EXOC2 NIN EXOC7 NFATC2 MTSS1 UGP2 ECHDC2 SNX16 G2E3 FKBP1A RREB1 LPCAT1 PRRC2B CD24 XPR1 GCA SKI N4BP2L1 EOGT NLRC5 APH1A NACA KLRC4-KLRK1
TCAF1 LRRC58 MID1 NR4A2 ODC1 OBI1 RNPC3 TSHZ1 GNAS RBM41 KLF3 TTC28 SMS SSBP2 SFN TRIM8 ALPK1 ANXA11 TGFBR3 SAMD4B

Set: PMC8931935-JCB 202104022 DataS2.xlsx-Venn Down-Up correlation-Common To Our Bioset Musc Atrophy And Musc DMD
Study: PMC8931935
